cardiac left ventricle morphogenesis
Gallus gallus, Gene Ontology annotations

The process in which the left cardiac ventricle is generated and organized.

Identifier: GO:0003214
Parent terms: is a cardiac ventricle morphogenesis
Child terms with annotated genes: cardiac left ventricle formation (2)
Aspect: biological process
Evidence codes: IEA electronic annotation

Genes annotated directly: involved in, IEA (6):
A0A8V0XN14, CPE, NOTCH1, NPY2R, RBPJ, SFRP2

Further genes annotated to more specific terms (2):
- HAND1 (heart and neural crest derivatives expressed 1)
- TBX5 (T-box 5)
